Organism: Rattus norvegicus
Source: Gene Ontology annotations
Aspect: biological process
Evidence codes: IBA biological aspect of ancestor; IEA electronic annotation; ISO sequence orthology; ISS sequence or structural similarity

Genes annotated directly (7):
- Uqcc2 (ubiquinol-cytochrome c reductase complex assembly factor 2): involved in, ISS; ISO
- Rbfox1 (RNA binding fox-1 homolog 1): acts upstream of or within, ISO
- Nr1d2 (nuclear receptor subfamily 1, group D, member 2): involved in, ISS; ISO
- Six1 (SIX homeobox 1): involved in, IEA; ISO
- Ddx17 (DEAD-box helicase 17): involved in, IEA; ISO
- Ddx5 (DEAD-box helicase 5): involved in, ISO
- Klhl41 (kelch-like family member 41): acts upstream of or within, ISO | involved in, IBA

Further genes annotated to more specific terms (17):
- Six4 (SIX homeobox 4)
- Mcub (mitochondrial calcium uniporter dominant negative subunit beta)
- Myocd (myocardin)
- Cyp26b1 (cytochrome P450, family 26, subfamily b, polypeptide 1)
- S100b (S100 calcium binding protein B)
- Kat8 (lysine acetyltransferase 8)
- Mef2c (myocyte enhancer factor 2C)
- Mir675 (microRNA 675)
- Tbx1 (T-box transcription factor 1)
- Gpc1 (glypican 1)
- Capn3 (calpain 3)
- Rbm24 (RNA binding motif protein 24)
- Akirin1 (akirin 1)
- Nln (neurolysin)
- Bmal1 (basic helix-loop-helix ARNT like 1)
- Mstn (myostatin)
- Ephb1 (Eph receptor B1)

GO term: regulation of skeletal muscle cell differentiation
Any process that modulates the frequency, rate or extent of skeletal muscle cell differentiation.
Identifier: GO:2001014
Parent terms: is a regulation of cell differentiation
Regulates: regulates skeletal muscle cell differentiation
Child terms with annotated genes: regulation of skeletal muscle fiber differentiation (4); negative regulation of skeletal muscle cell differentiation (7); positive regulation of skeletal muscle cell differentiation (9)
